protein folding chaperone
Caenorhabditis elegans, Gene Ontology annotations

Binding to a protein or a protein-containing complex to assist the protein folding process.

Identifier: GO:0044183
Synonyms: protein binding involved in protein folding
Parent terms: is a molecular_function
Child terms with annotated genes: ATP-dependent protein folding chaperone (12)
Aspect: molecular function
Evidence codes: IBA biological aspect of ancestor; IC inferred by curator; IDA direct assay; IEA electronic annotation; IMP mutant phenotype; ISS sequence or structural similarity; NAS non-traceable author statement

Genes annotated directly (9):
- ccdc-47 (PAT complex subunit CCDC47): contributes to, IBA
- clec-67 (C-type lectin domain-containing protein): enables, IC (part of PERK-mediated unfolded protein response) PMID:16184190
- hsp-70 (Heat shock protein 70): enables, ISS; IBA
- K10B2.4 (Protein Asterix): enables, IEA; IBA
- poml-1 (PON (paraoxonase) and MEC-6 Like): enables, IMP (has input mec-4) PMID:26941331
- ric-3 (Resistance to inhibitors of cholinesterase protein 3): enables, IDA PMID:19899809; IBA
- unc-45 (UNC-45/Cro1/She4 central domain-containing protein): enables, IDA PMID:34515376
- W03F9.1 (ZPR1 jelly-roll domain-containing protein;Zinc finger protein ZPR1 homolog): enables, ISS
- Y22D7AL.10 (10 kDa heat shock protein, mitochondrial): enables, IEA

Genes annotated directly: enables, IBA (15):
- psmd-9 (putative 26S proteasome non-ATPase regulatory subunit 9)
- F44E5.5 (Heat shock protein 70)
- F53A3.7 (DNL-type domain-containing protein)
- dnj-24 (J domain-containing protein)
- Y53F4B.14 (Protein PET100 homolog, mitochondrial;TPX2 domain-containing protein)
- cox-19 (CHCH domain-containing protein)
- F11F1.1 (DUF148 domain-containing protein;SXP/RAL-2 family protein Ani s 5-like cation-binding domain-containing protein)
- ric-8 (Chaperone ric-8;Synembryn;Synembryn-A)
- F44E5.4 (Heat shock protein 70)
- pfd-1 (putative prefoldin subunit 1)
- hsp-1 (Heat shock protein hsp-1)
- hsp-4 (Endoplasmic reticulum chaperone BiP homolog;Heat shock 70 kDa protein D)
- hsp-3 (Heat shock 70 kDa protein C)
- Y54E5A.5 (Polysaccharide biosynthesis domain-containing protein)
- hsp-6 (Heat shock protein hsp-6)

Complexes and other annotated entities (4):
- Hsp90-daf-41 chaperone complex: enables, NAS PMID:20880838
- Hsp90-Cdc37 chaperone complex: enables, NAS PMID:20880838
- Hsp90-cdc-37-aha-1 complex: enables, NAS PMID:20880838
- Hsp90-sti-1 chaperone complex: enables, NAS PMID:20880838

Further genes annotated to more specific terms (12):
- cct-1 (T-complex protein 1 subunit alpha)
- cct-2 (T-complex protein 1 subunit beta)
- cct-3 (T-complex protein 1 subunit gamma)
- cct-4 (T-complex protein 1 subunit delta)
- cct-5 (T-complex protein 1 subunit epsilon)
- cct-6 (T-complex protein 1 subunit zeta)
- cct-7 (T-complex protein 1 subunit eta)
- cct-8 (CCT-theta;T-complex protein 1 subunit theta)
- enpl-1 (Endoplasmin homolog)
- hsp-60 (Chaperonin homolog Hsp-60, mitochondrial;Heat shock protein 60)
- hsp-75 (Histidine kinase/HSP90-like ATPase domain-containing protein)
- hsp-90 (Heat shock protein 90)
